Organism: Homo sapiens
Source: Harmonizome dataset NURSA Protein-Protein Interactions
Set type: interacting protein
Association: protein-protein associations by co-occurrence of proteins in complexes recovered using IP-MS
Measurement: protein complex by immuno-precipitation followed by mass spectrometry

Genes (11):
- EZR (ezrin)
- MNX1 (motor neuron and pancreas homeobox 1)
- H1-6 (H1.6 linker histone, cluster member)
- H1-2 (H1.2 linker histone, cluster member)
- FLACC1 (flagellum associated containing coiled-coil domains 1)
- ZBTB21 (zinc finger and BTB domain containing 21)
- NEB (nebulin)
- ZEB1 (zinc finger E-box binding homeobox 1)
- FOXO4 (forkhead box O4)
- CTBP2 (C-terminal binding protein 2)
- THSD1 (thrombospondin type 1 domain containing 1)

Gene list: PGAM5
phosphoglycerate mutase family member 5.  (NCBI Entrez Gene Database, 192111)
Link: http://www.ncbi.nlm.nih.gov/gene/192111
